# Natural killer cell, Lymph

Organism: Mus musculus
Source: CellMarker 2.0
Tissue: Lymph
Condition: normal

Marker genes (4):
- Ccl5 (C-C motif chemokine ligand 5): review (PMID 35139365)
- Cd74 (CD74 antigen (invariant polypeptide of major histocompatibility complex, class II antigen-associated)): review (PMID 35139365)
- Cst7 (cystatin F (leukocystatin)): review (PMID 35139365)
- Nkg7 (natural killer cell group 7 sequence): review (PMID 35139365)

Cell Ontology: CL:0000623
Papers: Neuron-derived neuropeptide Y fine-tunes the splenic immune responses. Neuron 2022 (PMID 35139365)
